# PMC3025359__F1

Organism: Homo sapiens
Source: Harmonizome dataset PFOCR Pathway Figure Associations 2024
Set type: pathway
Association: protein-pathway associations extracted from figures in published literature
Measurement: association by literature curation

Mincle- and Dectin-1-mediated signalling in response to mycobacteria (Pathway Figure Optical Character Recognition, )

Genes (8):
SRC SYK CARD9 CD4 TRAF6 APC IRAK4 MYD88

Study: PMC3025359
Link: https://pfocr.wikipathways.org/figures/PMC3025359__F1.html
